Organism: Mus musculus
Source: SMPDB, Enrichment Map gene sets
Note: members projected from human orthologs

Genes (40):
Abcc8, Abcc9, Adrb1, Atp1a1, Atp1a2, Atp1a3, Atp1b1, Atp1b2, Atp1b3, Atp2a2, Cacna1c, Cacna1g, Cacna1h, Cacna2d2, Cacnb1, Chrm2, Dlg1, Hcn4, Kcna5, Kcnd3, Kcne1, Kcne2, Kcnh2, Kcnj11, Kcnj2,
Kcnj3, Kcnj4, Kcnj5, Kcnj8, Kcnk1, Kcnq1, Prkaca, Prkar1a, Ryr2, Scn5a, Slc8a1, Snta1, Sntb1, Sntb2, Tpm2

Pathway: Nitrendipine Action Pathway
Identifier: SMP0000382
